Organism: Drosophila melanogaster
Source: Gene Ontology annotations
Aspect: molecular function
Evidence codes: IEA electronic annotation

Genes annotated directly: enables, IEA (7):
- aPKC (atypical protein kinase C)
- inaC (inactivation no afterpotential C)
- Pkc53E (Protein C kinase 53E)
- Pkc98E (Protein C kinase 98E)
- Pkcdelta (Protein kinase C delta)
- PKD (Protein Kinase D)
- Pkn (Protein kinase N)

GO term: diacylglycerol-dependent serine/threonine kinase activity
Catalysis of the reaction: ATP + a protein = ADP + a phosphoprotein. This reaction requires diacylglycerol.
Identifier: GO:0004697
Synonyms: diacylglycerol-activated phospholipid-dependent PKC activity; diacylglycerol-activated phospholipid-dependent protein kinase C activity; PKC activity
Parent terms: is a protein serine/threonine kinase activity
Child terms with annotated genes: calcium,diacylglycerol-dependent serine/threonine kinase activity (2); diacylglycerol-dependent, calcium-independent serine/threonine kinase activity (2)
